Brain - Hippocampus Male 60-69
Homo sapiens, Enrichr library GTEx Tissues V8 2023

Set type: genes expressed above or below average in a tissue or tissue sample
Resource: https://gtexportal.org/home/

Up-regulated or higher (100):
- CCDC85B (coiled-coil domain containing 85B)
- TMEM235 (transmembrane protein 235)
- POU3F3 (POU class 3 homeobox 3)
- MMP17 (matrix metallopeptidase 17)
- CACNG8 (calcium voltage-gated channel auxiliary subunit gamma 8)
- GRIA1 (glutamate ionotropic receptor AMPA type subunit 1)
- KCNJ6 (potassium inwardly rectifying channel subfamily J member 6)
- KCNN1 (potassium calcium-activated channel subfamily N member 1)
- FGF13 (fibroblast growth factor 13)
- RTP5 (receptor transporter protein 5 (putative))
- BHLHE22 (basic helix-loop-helix family member e22)
- SLC24A3 (solute carrier family 24 member 3)
- KCNG2 (potassium voltage-gated channel modifier subfamily G member 2)
- SHISA6 (shisa family member 6)
- CPNE6 (copine 6)
- CPNE4 (copine 4)
- HMX1 (H6 family homeobox 1)
- MAP4K4 (mitogen-activated protein kinase kinase kinase kinase 4)
- MAS1 (MAS1 proto-oncogene, G protein-coupled receptor)
- FEZF2 (FEZ family zinc finger 2)
- OPALIN (oligodendrocytic myelin paranodal and inner loop protein)
- OLIG2 (oligodendrocyte transcription factor 2)
- PHACTR3 (phosphatase and actin regulator 3)
- PLPPR1 (phospholipid phosphatase related 1)
- CNTN2 (contactin 2)
- CAMK2A (calcium/calmodulin dependent protein kinase II alpha)
- TMEM278 (transmembrane protein 278)
- TRIM2 (tripartite motif containing 2)
- PRR18 (proline rich 18)
- FGF1 (fibroblast growth factor 1)
- OLIG1 (oligodendrocyte transcription factor 1)
- NEUROG3 (neurogenin 3)
- ICAM5 (intercellular adhesion molecule 5)
- KLHL32 (kelch like family member 32)
- NKX6-2 (NK6 homeobox 2)
- PDE6B (phosphodiesterase 6B)
- PAIP2B (poly(A) binding protein interacting protein 2B)
- PCDH20 (protocadherin 20)
- ADARB2 (adenosine deaminase RNA specific B2 (inactive))
- GPRC5B (G protein-coupled receptor class C group 5 member B)
- KIF6 (kinesin family member 6)
- FIBCD1 (fibrinogen C domain containing 1)
- NEUROD6 (neuronal differentiation 6)
- LY6H (lymphocyte antigen 6 family member H)
- KLHL2 (kelch like family member 2)
- KCNK4 (potassium two pore domain channel subfamily K member 4)
- SHTN1 (shootin 1)
- CNDP1 (carnosine dipeptidase 1)
- SLCO1A2 (solute carrier organic anion transporter family member 1A2)
- NCS1 (neuronal calcium sensor 1)
- C1QL2 (complement C1q like 2)
- SLC17A7 (solute carrier family 17 member 7)
- SPOCK3 (SPARC (osteonectin), cwcv and kazal like domains proteoglycan 3)
- CERS1 (ceramide synthase 1)
- CCP110 (centriolar coiled-coil protein 110)
- NSMF (NMDA receptor synaptonuclear signaling and neuronal migration factor)
- QDPR (quinoid dihydropteridine reductase)
- PPM1E (protein phosphatase, Mg2+/Mn2+ dependent 1E)
- MTURN (maturin, neural progenitor differentiation regulator homolog)
- SOX8 (SRY-box transcription factor 8)
- CNP (2',3'-cyclic nucleotide 3' phosphodiesterase)
- PRKCG (protein kinase C gamma)
- APC (APC regulator of Wnt signaling pathway)
- GPR62 (G protein-coupled receptor 62)
- PCDH15 (protocadherin related 15)
- CERCAM (cerebral endothelial cell adhesion molecule)
- MYRF (myelin regulatory factor)
- OMG (oligodendrocyte myelin glycoprotein)
- TNR (tenascin R)
- DGKZ (diacylglycerol kinase zeta)
- HRK (harakiri, BCL2 interacting protein)
- EPHA5 (EPH receptor A5)
- KIAA0930 (KIAA0930)
- TTYH2 (tweety family member 2)
- MKRN3 (makorin ring finger protein 3)
- LHFPL3 (LHFPL tetraspan subfamily member 3)
- KCNH8 (potassium voltage-gated channel subfamily H member 8)
- CABP7 (calcium binding protein 7)
- KCNMB4 (potassium calcium-activated channel subfamily M regulatory beta subunit 4)
- GPR37 (G protein-coupled receptor 37)
- NPTXR (neuronal pentraxin receptor)
- B3GAT1 (beta-1,3-glucuronyltransferase 1)
- SCN3B (sodium voltage-gated channel beta subunit 3)
- HIPK2 (homeodomain interacting protein kinase 2)
- PIP4K2A (phosphatidylinositol-5-phosphate 4-kinase type 2 alpha)
- RAPGEF4 (Rap guanine nucleotide exchange factor 4)
- PSRC1 (proline and serine rich coiled-coil 1)
- KCNMB2 (potassium calcium-activated channel subfamily M regulatory beta subunit 2)
- AMER2 (APC membrane recruitment protein 2)
- TMEM151A (transmembrane protein 151A)
- BCAN (brevican)
- HHIP (hedgehog interacting protein)
- NRIP3 (nuclear receptor interacting protein 3)
- SLAIN1 (SLAIN family member 1)
- B3GAT2 (beta-1,3-glucuronyltransferase 2)
- ST6GALNAC5 (ST6 N-acetylgalactosaminide alpha-2,6-sialyltransferase 5)
- C1QTNF9B (C1q and TNF related 9B)
- JPH3 (junctophilin 3)
- CNIH2 (cornichon family AMPA receptor auxiliary protein 2)
- ADAP1 (ArfGAP with dual PH domains 1)
